# SCC-4

Organism: Homo sapiens
Source: Harmonizome dataset COSMIC Cell Line Gene CNV Profiles
Set type: cell line
Association: gene-cell line associations by copy number variation of gene across cell lines
Measurement: copy number variation by microarray

Human squamous cell carcinoma cell line; established from the squamous cell carcinoma of the tongue from a 55-year-old man after radio- and chemotherapy in 1980. (BRENDA Tissue and Enzyme Source Ontology, BTO_0003775)

High copy number (30):
- TMEM243 (transmembrane protein 243)
- DMTF1 (cyclin D binding myb like transcription factor 1)
- TP53TG1 (TP53 target 1)
- ABCB4 (ATP binding cassette subfamily B member 4)
- CROT (carnitine O-octanoyltransferase)
- TEX47 (testis expressed 47)
- ELAPOR2 (endosome-lysosome associated apoptosis and autophagy regulator family member 2)
- ZNF804B (zinc finger protein 804B)
- DBF4 (DBF4-CDC7 kinase regulatory subunit)
- RUNDC3B (RUN domain containing 3B)
- SLC25A40 (solute carrier family 25 member 40)
- GRM3 (glutamate metabotropic receptor 3)
- ABCB1 (ATP binding cassette subfamily B member 1)
- SRI (sorcin)
- STEAP4 (STEAP4 metalloreductase)
- ADAM22 (ADAM metallopeptidase domain 22)
- SNORA67 (small nucleolar RNA, H/ACA box 67)
- MIR548K (microRNA 548k)
- FADD (Fas associated via death domain)
- PPFIA1 (PPFI scaffold protein A1)
- ANO1 (anoctamin 1)
- FGF3 (fibroblast growth factor 3)
- CTTN (cortactin)
- FGF4 (fibroblast growth factor 4)
- CCND1 (cyclin D1)
- FGF19 (fibroblast growth factor 19)
- LTO1 (LTO1 maturation factor of ABCE1)
- SEMA3D (semaphorin 3D)
- SHANK2-AS1 (SHANK2 antisense RNA 1)
- SHANK2 (SH3 and multiple ankyrin repeat domains 2)

Low copy number (21):
AASS, GRM8, AA06, TMLHE, TMLHE-AS1, CCL8, TMEM98, CCL11, ASIC2, CCL7, CCL1, CCL13, SPACA3, CCL2, VAMP7, SPRY3, F8A1, MIR1184-3, H2AB3, ALG1L2, BTNL3
